Disease: Keratosis Linearis with Ichthyosis Congenita and Sclerosing Keratoderma
Species: Homo sapiens
Database: Rat Genome Database disease ontology annotations
Identifier: DOID:9007082
Synonyms: KLICK; KLICK Syndrome
Parent terms: is a Skin Abnormalities; is a Genetic Skin Diseases
Evidence codes: EXP inferred from experiment; IAGP association of genotype and phenotype

Genes annotated directly (1):
- POMP (proteasome maturation protein): EXP from CTD; IAGP from OMIM; IAGP from ClinVar PMID:25741868
